# inositol phosphoceramide synthase activity

Organism: Saccharomyces cerevisiae S288C
Source: Gene Ontology annotations
Aspect: molecular function
Evidence codes: IDA direct assay; IEA electronic annotation; IMP mutant phenotype; RCA reviewed computational analysis

Catalysis of the reaction: phytoceramide + inositol phosphate = inositol phosphoceramide + diacylglycerol.

Genes annotated directly (1):
- AUR1 (inositol phosphorylceramide synthase): enables, IDA PMID:19047657; IMP PMID:9092515; IEA; RCA (part of sphingolipid biosynthetic process; occurs in cytosol; has input 1-phosphatidyl-1D-myo-inositol; has input N-acylphytosphingosine; has output 1,2-diacyl-sn-glycerol)

Complexes and other annotated entities (1):
- Inositol phosphorylceramide synthase complex: enables, IDA PMID:19726565

Identifier: GO:0045140
Synonyms: IPC synthase activity
Parent terms: is a hexosyltransferase activity
